# positive regulation of macrophage migration inhibitory factor signaling pathway

Organism: Homo sapiens
Source: Gene Ontology annotations
Aspect: biological process
Evidence codes: IMP mutant phenotype

Any process that activates or increases the frequency, rate or extent of macrophage migration inhibitory factor signaling pathway.

Genes annotated directly (2):
- CD74 (CD74 molecule): involved in, IMP (occurs in T cell) PMID:19665027
- CXCR4 (C-X-C motif chemokine receptor 4): involved in, IMP (occurs in T cell) PMID:19665027

Identifier: GO:2000448
Synonyms: positive regulation of macrophage migration inhibitory factor signalling pathway; positive regulation of MIF signaling pathway
Parent terms: is a positive regulation of cytokine-mediated signaling pathway; is a regulation of macrophage migration inhibitory factor signaling pathway
Regulates: positively regulates macrophage migration inhibitory factor signaling pathway
